USF2
Homo sapiens, miEAA, TransmiR Transcription factors precursor

microRNAs (265):
hsa-let-7i, hsa-mir-101-1, hsa-mir-10392, hsa-mir-10393, hsa-mir-10394, hsa-mir-10395, hsa-mir-10396a, hsa-mir-103a-1, hsa-mir-10400, hsa-mir-10525, hsa-mir-106b, hsa-mir-107, hsa-mir-10a, hsa-mir-1181, hsa-mir-1184-1, hsa-mir-12120, hsa-mir-12122, hsa-mir-12126, hsa-mir-12127, hsa-mir-12128, hsa-mir-12130, hsa-mir-12136, hsa-mir-1226, hsa-mir-1238, hsa-mir-1243,
hsa-mir-1244-1, hsa-mir-1245a, hsa-mir-1245b, hsa-mir-1252, hsa-mir-1262, hsa-mir-1286, hsa-mir-1289-1, hsa-mir-1290, hsa-mir-1293, hsa-mir-1296, hsa-mir-1302-10, hsa-mir-1303, hsa-mir-1304, hsa-mir-1322, hsa-mir-138-1, hsa-mir-140, hsa-mir-142, hsa-mir-146a, hsa-mir-148a, hsa-mir-148b, hsa-mir-1537, hsa-mir-181a-1, hsa-mir-181a-2, hsa-mir-181b-1, hsa-mir-181b-2,
hsa-mir-181c, hsa-mir-181d, hsa-mir-186, hsa-mir-1914, hsa-mir-22, hsa-mir-221, hsa-mir-222, hsa-mir-2278, hsa-mir-23b, hsa-mir-24-1, hsa-mir-2467, hsa-mir-25, hsa-mir-2681, hsa-mir-27b, hsa-mir-2909, hsa-mir-3064, hsa-mir-30b, hsa-mir-30d, hsa-mir-3121, hsa-mir-3137, hsa-mir-3142, hsa-mir-3143, hsa-mir-3153, hsa-mir-3162, hsa-mir-3163,
hsa-mir-3178, hsa-mir-3191, hsa-mir-3193, hsa-mir-3196, hsa-mir-320a, hsa-mir-320e, hsa-mir-324, hsa-mir-339, hsa-mir-33b, hsa-mir-34a, hsa-mir-361, hsa-mir-3611, hsa-mir-3614, hsa-mir-3646, hsa-mir-3648-2, hsa-mir-3649, hsa-mir-3654, hsa-mir-3655, hsa-mir-3663, hsa-mir-3671, hsa-mir-3678, hsa-mir-378d-2, hsa-mir-3907, hsa-mir-3909, hsa-mir-3912,
hsa-mir-3917, hsa-mir-3928, hsa-mir-3940, hsa-mir-423, hsa-mir-4255, hsa-mir-4274, hsa-mir-4278, hsa-mir-4284, hsa-mir-4307, hsa-mir-4421, hsa-mir-4425, hsa-mir-4428, hsa-mir-4436b-2, hsa-mir-4440, hsa-mir-4441, hsa-mir-4444-1, hsa-mir-4444-2, hsa-mir-4449, hsa-mir-4455, hsa-mir-4467, hsa-mir-4470, hsa-mir-4479, hsa-mir-4482, hsa-mir-4485, hsa-mir-4495,
hsa-mir-4496, hsa-mir-4504, hsa-mir-4506, hsa-mir-4512, hsa-mir-4514, hsa-mir-4515, hsa-mir-4519, hsa-mir-451b, hsa-mir-4522, hsa-mir-4530, hsa-mir-4531, hsa-mir-4635, hsa-mir-4644, hsa-mir-4647, hsa-mir-4648, hsa-mir-4657, hsa-mir-4658, hsa-mir-4660, hsa-mir-4685, hsa-mir-4695, hsa-mir-4705, hsa-mir-4720, hsa-mir-4723, hsa-mir-4726, hsa-mir-4742,
hsa-mir-4743, hsa-mir-4744, hsa-mir-4745, hsa-mir-4749, hsa-mir-4750, hsa-mir-4754, hsa-mir-4771-2, hsa-mir-4774, hsa-mir-4775, hsa-mir-4777, hsa-mir-4781, hsa-mir-4797, hsa-mir-4800, hsa-mir-4802, hsa-mir-484, hsa-mir-5004, hsa-mir-5047, hsa-mir-5087, hsa-mir-5090, hsa-mir-5093, hsa-mir-548aq, hsa-mir-548aw, hsa-mir-548c, hsa-mir-548f-3, hsa-mir-548h-1,
hsa-mir-548h-2, hsa-mir-548s, hsa-mir-548u, hsa-mir-548z, hsa-mir-550a-1, hsa-mir-550a-2, hsa-mir-550a-3, hsa-mir-550b-1, hsa-mir-564, hsa-mir-5690, hsa-mir-5692c-2, hsa-mir-590, hsa-mir-591, hsa-mir-600, hsa-mir-6081, hsa-mir-611, hsa-mir-612, hsa-mir-6125, hsa-mir-6132, hsa-mir-6133, hsa-mir-615, hsa-mir-616, hsa-mir-619, hsa-mir-620, hsa-mir-629,
hsa-mir-632, hsa-mir-635, hsa-mir-636, hsa-mir-647, hsa-mir-6500, hsa-mir-6502, hsa-mir-6504, hsa-mir-6505, hsa-mir-6506, hsa-mir-6512, hsa-mir-6515, hsa-mir-6516, hsa-mir-663a, hsa-mir-664a, hsa-mir-6719, hsa-mir-6721, hsa-mir-6728, hsa-mir-6731, hsa-mir-6737, hsa-mir-6741, hsa-mir-6742, hsa-mir-6745, hsa-mir-6750, hsa-mir-6752, hsa-mir-6754,
hsa-mir-6759, hsa-mir-6771, hsa-mir-6773, hsa-mir-6776, hsa-mir-6777, hsa-mir-6778, hsa-mir-6791, hsa-mir-6794, hsa-mir-6796, hsa-mir-6809, hsa-mir-6811, hsa-mir-6825, hsa-mir-6831, hsa-mir-6833, hsa-mir-6836, hsa-mir-6851, hsa-mir-6856, hsa-mir-6859-3, hsa-mir-6871, hsa-mir-6875, hsa-mir-6879, hsa-mir-6882, hsa-mir-6883, hsa-mir-708, hsa-mir-7106,
hsa-mir-7110, hsa-mir-7161, hsa-mir-761, hsa-mir-762, hsa-mir-7704, hsa-mir-7848, hsa-mir-7850, hsa-mir-7854, hsa-mir-7976, hsa-mir-8059, hsa-mir-8072, hsa-mir-8075, hsa-mir-8077, hsa-mir-8082, hsa-mir-93
